Disease: Dubowitz syndrome
Species: Homo sapiens
Database: DisGeNET, all sources
UMLS: C0175691
Class: Disease or Syndrome

Score 0.3 or more (2):
LIG4, NSUN2

Score 0.1 to 0.3 (9):
ATR KRAS PTPN11 RAF1 RIT1 SOS1 LZTR1 CPAP CEP63

Score below 0.1, mostly text-mined (1):
PLXNA1
